Organism: Homo sapiens
Source: ChEA3 tissue library, breast
Content: genes co-expressed with the factor in samples of this tissue

Co-expressed genes (300):
MISP, CHMP1A, RXRA, PIAS3, SMARCD2, ESRP2, JUP, PKP3, PIEZO1, KDF1, ZNF512B, CAPN1, MAZ, BCAS3, NHSL3, SULF2, VAV2, UNC45A, EPHA1, RHOD, TARBP2, PPP4C, ADRA2C, SLC35C1, DPP3,
ELMO3, PPL, APH1A, ZNF768, PTPA, SPATA2L, KRT18, MCRS1, DHCR7, ABCA2, CACNG4, RAI1, GTF3C1, HSPB1, ZDHHC12, SACK1H, PCDHGB5, USP43, CDH1, HOXC13, LAD1, GIPC1, CDC42BPG, EIF3C, LSS,
RABGGTA, CDC42BPB, CEP170B, ZNF687, PWWP2B, NUDT18, TBX2, CERS2, FBXL19, SLC61A1, DHX38, TRAFD1, LSR, PSMD6, CTU2, KLHL36, MBTPS1, LYPD3, JAG2, ZNF48, MKS1, SLC9A1, CELSR2, PRKCZ, NACC1,
AP1M2, DBNDD1, MOGS, XPC, PYM1, KRT8, PCNX3, HEATR6, CRB3, OVOL1, ZNRF1, ITGB4, TMEM102, AAMP, PRMT6, PPM1D, MYH14, IRS1, SERTAD3, CDC50B, TRIM37, GRHL2, ZER1, PI4KB, THEM6,
PPP1R26, FBP1, UBFD1, PACSIN3, RHBDF1, NOC2LP1, LLGL2, ERF, IGSF3, DDB2, SEMA3F, EXD2, SLC27A4, SPRYD3, FBXL16, TRIM16, BOLA1, GMEB2, MPG, PHLDA3, EPHB4, ZNF282, GRHL3, NPEPL1, MAP7,
TMEM79, UPK2, FAM234A, TPBG, FAM110C, SSH3, USP32, CYSRT1, RNF223, ARFGAP2, FDXR, HCN2, RAB15, HARS2, GNB2, KHNYN, BCKDHA, IRX4, DDX23, CDS1, MVD, ULK1, DDX49, PPP1R37, DGCR2,
ALDOA, EEF1A2, P2RY2, DOLPP1, CYB561, CXXC5, IPPK, TBC1D9B, PIP4K2C, SLC29A3, HPS6, PRRG2, DRC4, MTA2, PLCB3, NTF4, SULT2B1, EDC4, NELFCD, CLDN9, DDR1, SPTSSB, NOMO1, DSCAM, AKT1,
CYB561D1, DYNLL2, INPPL1, RPS6KB1, SACK1G, INTS5, FXYD3, SQLE, EPS8L2, ADGRG1, COG4, BCL9L, IPO4, ARF3, PCDHA11, SETDB1, HR, ZNF629, NIPAL2, CAMSAP3, AP2M1, KRT80, ZNF668, TOM1L2, COPE,
ZBTB42, ARF5, TSEN54, PLEKHG3, G6PD, CENPB, APPBP2, ZBTB7B, PLCD3, ANGEL1, ESRP1, TBC1D10B, EARS2, AP1S1, PFKL, CBFA2T3, MPZL2, GRINA, NCOA3, ATP5MF-PTCD1, BRMS1, NINJ1, MACROH2A2, DNAJC5, AGRN,
CNNM4, TMEM54, ATXN1L, CRYBG2, TM9SF1, GET4, ATMIN, DYNC2I2, KDM5B, GPR87, ADGRF4, ADRM1, FLYWCH2, DOLK, SEMA3C, ZDHHC7, PUF60, N4BP3, RP11-719K4.3, ZFPL1, CLIC3, PSKH1, FNDC10, SMG8, UFSP1,
MYG1, RNF31, ACKR3, RAB25, LIMK2, HIPK1, SEC61A1, CGN, TMEM63B, SLC7A5, SPINT1, HACD2, LGALS3, PMPCA, UBAC1, SDHAF1, IQANK1, ZNF646, SLC27A6, LRRC73, CACNA1H, BMP7, SLC25A1, ZNHIT2, SLC4A2,
TCF25, PACS2, TSPYL1, GALNS, ZNF837, USP10, MACROD1, TNFRSF12A, TRIP6, UBN1, RP11-267D19.2, SPTBN2, MREG, ADAMTS19, ZNF710, CDH3, GPR27, SEMA4C, TMEM265, PXN, MINK1, DIP2B, UCK1, KRT5, LRP11

Transcription factor: RARG (retinoic acid receptor gamma)
